microRNA set: GMPS
Species: Homo sapiens
Database: miEAA, miRTarBase mature

microRNAs (52):
hsa-let-7e-5p, hsa-miR-1268a, hsa-miR-1268b, hsa-miR-1292-3p, hsa-miR-136-5p, hsa-miR-155-5p, hsa-miR-18a-3p, hsa-miR-193b-5p, hsa-miR-197-3p, hsa-miR-23a-3p, hsa-miR-24-3p, hsa-miR-3120-5p, hsa-miR-3170, hsa-miR-3187-3p, hsa-miR-3199, hsa-miR-365a-5p, hsa-miR-365b-5p, hsa-miR-383-3p, hsa-miR-3921, hsa-miR-4251, hsa-miR-4258, hsa-miR-4267, hsa-miR-4269, hsa-miR-4284, hsa-miR-4329,
hsa-miR-4435, hsa-miR-4438, hsa-miR-4653-5p, hsa-miR-4701-5p, hsa-miR-4714-5p, hsa-miR-4716-5p, hsa-miR-4740-3p, hsa-miR-4743-3p, hsa-miR-4778-5p, hsa-miR-4781-3p, hsa-miR-515-5p, hsa-miR-519e-5p, hsa-miR-548s, hsa-miR-5586-5p, hsa-miR-5680, hsa-miR-588, hsa-miR-6089, hsa-miR-6715b-5p, hsa-miR-6761-5p, hsa-miR-6778-3p, hsa-miR-6821-5p, hsa-miR-6855-5p, hsa-miR-6888-3p, hsa-miR-6890-5p, hsa-miR-7151-3p,
hsa-miR-7977, hsa-miR-8052
